Organism: Homo sapiens
Source: Harmonizome dataset Phosphosite Textmining Biological Term Annotations
Set type: biological term
Association: protein-biological term associations by occurrence of biological term in abstracts of publications describing phosphosite on protein
Measurement: association by text-mining

Genes (759):
CSNK1A1, GRIA2, POLDIP3, KRT8, CRMP1, MEF2C, FOXO4, PRKN, BCL10, NR4A1, SMARCC2, TTN, CCR5, CEBPB, ATM, GKAP1, YAP1, BMX, USP8, SPI1, RYR2, UCP1, HSPB6, CSRP1, CAMK2A,
TH, SLC2A4, ADAM22, PGAM1, KCNK3, GJC1, PIN1, LIPE, ETS2, PLIN1, CACNA1D, ITGAM, CEACAM1, JAK1, GUCY1A1, CRKL, PRKAB1, STXBP3, KCNMA1, MKLN1, LIMK2, PBK, CELF2, CCDC88A, SPP1,
INCA1, SIRT2, ELAVL1, IFI16, PKD2, STK11, CAV1, BCL6, PDGFRB, APBB1, MYLK, RRAS, NOTCH2, FOXG1, TRPV5, BRSK2, ANKRD17, IKBKB, DAXX, MAPK9, KCNK2, AR, FZD3, TIAM1, SPN,
S100A9, PRKCB, KRT20, PLK2, INPPL1, CAMK1, SNPH, TBC1D1, ADD3, ZFHX3, PAG1, STAT6, FMR1, CSF2RB, AIRE, ADRB2, CCNE1, OAZ2, ELK1, BCKDHA, VHL, TPPP, CDH5, LEPR, LYN,
TWIST1, RASGRF2, VCP, GATA4, MINK1, CRY2, APP, GRIN1, REPS2, CERT1, CDC25B, BCAR1, ROCK2, PECAM1, SLC12A2, SAMSN1, KAT5, RIMS1, TRPV6, SNAI1, GLUL, MTOR, SPRY4, NDE1, GRIA3,
GMFB, AXIN1, HDAC5, SHANK3, CDK6, RPA2, BAD, PRKD1, GAPDH, SYT2, ARHGAP31, AKT1S1, GYS1, PPP1R9A, BLVRA, MOK, PGR, CTBP1, EPHA3, EIF4EBP1, SLC29A1, AQP2, GJA4, SNCAIP, TPH2,
GNMT, LRATD1, DTNB, MMP14, PIP5K1C, ACACB, HMGA2, SGK3, NFKBIA, SNRK, AURKA, H2BC3, FES, TNNI3, RET, NUAK1, COX4I1, RPS6KB1, RPTOR, SYN3, RGCC, NGFR, PTPN11, ADAP1, HMGA1,
IBSP, SH3KBP1, ULK3, GNG12, FLT4, MAPK8IP1, SLC6A3, IL10RA, CDC27, LRP4, LRRK2, TNNT2, NAXE, DLG1, ASIC2, MARCKS, UGT2B7, CTNND1, NEUROD1, BRCA1, EZR, SCG2, CTNNB1, SNAP25, MAP2K3,
STAT5B, PKM, PRKCG, HNF1A, DUSP29, DNM1, ARAP1, KCNJ11, HTT, STX1A, CACNG2, RPH3A, RPS6, REV3L, ENO1, WWTR1, GNB1, TARDBP, NHERF4, FSCN1, STK3, GRIP1, SNAP23, PPP1R9B, PPP1R12A,
ISYNA1, MAPK3, PPARGC1A, PLXNB1, STXBP1, DIXDC1, CDK5R2, PPP2R5C, TRIO, EIF4G3, GJA1, SYNJ1, ENAH, AKT1, HSF1, EPRS1, KIF17, ITGB7, PPARG, KLF10, EP300, PPP2CA, DLG2, DLGAP1, BEX1,
MLKL, WEE1, FGFR2, PLN, DLGAP5, AURKB, DNER, NEFM, CYCS, CTNND2, DLG4, NOS1, RASSF1, DISC1, HTR2A, COL1A1, MDM2, IRS1, FABP4, FOSL1, GRIN2B, SYN2, SIK1, MAK, VANGL2,
GUCY1B1, CHEK1, DNAJC5, SPACA1, LATS1, ANXA2, HAVCR2, DPYSL2, RCHY1, TAB2, ARPP21, KCNB1, NR2C2, CAMK2B, TBC1D4, PNPLA2, DCX, STAT5A, ATXN3, ABCC1, RALGAPA2, PEBP1, NPHP1, NACC1, SGK1,
PHOX2A, DAB1, MAP2K6, RCC1, FOS, SLN, PLCB1, PRKCD, RAD17, SLC9A1, CABYR, FHOD1, SMAD3, CALD1, AMPH, KRT17, LAT, SPRY2, PTTG1, TRPC6, ERMN, KCNK18, MAPKAPK2, ATF1, POLR2A,
DYRK1A, CTTN, PPP1R14B, NACA, TP63, TPM1, NTRK1, CDK1, CSNK2A1, NHERF1, DAG1, TLE1, PRKACA, NRGN, CABP4, CRK, SNCA, CASK, STK24, PRKAR1A, YY1, NOL3, MPZ, NEU3, AKT2,
CFL1, ODF1, CDC42, LGALS3, MAPK8IP3, ACLY, GRIK1, LRP1, LPIN1, SH2B2, KIT, PDHA1, VAMP2, CDK5R1, PKN1, EPN1, RAPGEF2, CREB1, BCL2, SMC1A, SMAD1, PIK3R3, IL4R, CDC25C, PTPRE,
DPYSL3, MAPKAPK3, ATF2, VRK1, CRYAB, EEF1A1, STAT3, OPRM1, LIMK1, PKD1, MAPK6, RELA, DAPK1, GFPT2, PLCB3, ARFIP2, BSN, MAP2K1, TOM1L1, POU3F2, APEX1, GPSM2, H3C1, KCNK9, PDPK1,
CCNE2, CNN3, CFTR, TAGLN2, ACADVL, SRSF1, NTRK2, FRS2, GLI3, MAPK7, SHC1, IKBKG, PPP1R1A, EPHB1, CDCA8, TNK2, KCNQ2, AQP5, STK38, CCND1, PSMC5, AURKC, FYN, KDR, ZBTB17,
EIF4E, HDAC7, HNRNPL, ULK1, CREBBP, CASP9, BCAM, SPTBN1, NOS2, CDC25A, GRIA1, ASIC3, CASP3, CPLX2, SDC2, EFNB1, SLC5A6, CORO1A, MAPT, PFKFB1, CASP8, PRKAA1, PTPRR, MIP, SCN8A,
RB1, IL22RA1, SYT1, APLP2, FOXO1, KCND2, SP1, CD247, MYL12B, SERPINB5, PRKD2, STXBP5, CNGA1, CASP6, PPP1R14A, CHEK2, STMN1, THOC5, ATF4, HAS2, NCKIPSD, LGR5, LRRC4C, PTMA, STAT1,
ATXN10, TRPV1, NDEL1, VASP, ATN1, ITGB1, PTPRG, CACNB2, MAPK10, DOK2, TTK, RPS6KA1, RXRA, PTEN, XBP1, CDCA5, SGK2, CSNK1E, DUSP9, NEK6, PRKCQ, CCDC80, HMGB1, CD44, PRL,
H1-1, GATA1, PLCG1, CSRP2, SAV1, TAGLN, BCL2L11, RAD52, PIK3R1, H3-3B, ASAP3, MAPK1, PTK2B, MAGEA11, ESR2, ATXN1, NSMF, NEUROG2, SLITRK1, F3, MEF2A, H2AX, STX1B, NBN, EIF4B,
FLT1, CCNL2, PPP1R1B, EIF2S1, KCNQ4, RARA, ACACA, PRPH, MAP3K5, CLDN5, SMAD2, STAR, SYP, MAP2, COMT, CTBP2, PTPN12, HSPB1, NREP, PDCL, HJURP, DMTN, COL4A3, RPS6KA6, PTPN1,
FOXO3, PRLR, SHC3, MAPK14, RIPK3, SIRT1, LASP1, BRAF, PDE4A, ATP2A2, KCNN1, NPM1, ASIC1, AGAP2, WASL, CLU, CHRNA4, PTPN6, ARAP3, PAM, LLGL1, MEF2D, CLDN4, PGRMC1, SPR,
SVIL, WWC1, SWAP70, PKN2, CACNA1B, PDE6G, SOD2, SMAD5, PRKCI, LCP1, GAP43, NME3, WNK4, RLIM, CDKN1B, IRF7, IRF3, ROBO1, RBL1, REM1, CACNA1C, PSMB6, CLDN7, MYC, PFKFB3,
JUN, MAPKAPK5, PDCD6IP, INSR, PAK1, SQSTM1, IGFBP3, DOCK6, MYL9, SCN10A, TSC2, SUFU, TP53, MYBPC3, ZAP70, PRKCZ, CAVIN1, NDRG1, CDK2, FXYD1, KCNJ16, YBX1, SMYD3, GLIS2, CDCP1,
ADD1, ITPR1, NF2, PFN1, NR5A1, SCN2A, KIDINS220, NME1, VCL, DYNLT1, BASP1, VIM, PRKRA, MSN, KCNC1, OCLN, RAF1, MYH9, IRS2, DAB2, KRT18, HNRNPD, CRTC2, PPARA, DGKK,
BAIAP2, SLC14A2, OLIG2, IRAK1, CDK16, GRIN2A, NUMB, PDE4B, CASP7, MYL2, APBA2, KCNJ12, NES, ESPL1, PRDX2, MAP2K5, DZIP1, TCP1, PAK5, CA9, FOXA2, NEUROG1, PITPNB, SYNGAP1, STMN2,
KNG1, FLNA, EGFR, PCGF1, CHGA, PTK2, STK4, PHACTR3, ZC3HC1, SNAPIN, SCNN1B, SMN1, BAX, APLP1, L1CAM, UNC5C, BIRC5, FABP3, MECP2, DCLK1, PCNA, TRPC5, LLGL2, GPM6A, LMNA,
FCRL3, PHF20, SRSF5, CEP55, FCRL4, NR3C1, MARK2, SREBF1, EN2, SRC, WAS, CLASP2, SDC4, ATP6V1A, GAST, FBXL2, PPP1R14D, PAK4, SSB, ESR1, CDK5, HSPA1A, NR1H2, MDM4, SUDS3,
MAP2K4, TRHR, PXN, CPLX1, SORL1, NUMBL, MERTK, JUND, PRKDC, SIPA1L1, GSK3B, DACT1, PEAR1, NDRG2, MARCKSL1, EEF2, GIT1, AGER, SYN1, GSK3A, SMYD2, PPP1R17, SDC1, CNGB1, FOXO6,
PRKACB, CEBPA, PRKAA2, NOS3, CSF1R, ERBB2, MAPK8, PRKAR2A, ERG

Set: nerve-tissue-proteins
